# positive regulation of lipid storage

Organism: Gallus gallus
Source: Gene Ontology annotations
Aspect: biological process
Evidence codes: IEA electronic annotation

Any process that increases the rate, frequency or extent of lipid storage. Lipid storage is the accumulation and maintenance in cells or tissues of lipids, compounds soluble in organic solvents but insoluble or sparingly soluble in aqueous solvents. Lipid reserves can be accumulated during early developmental stages for mobilization and utilization at later stages of development.

Genes annotated directly: involved in, IEA (6):
- A0A8V0X8L8
- ZC3H12A (zinc finger CCCH-type containing 12A)
- APOB (apolipoprotein B)
- ACACB (acetyl-CoA carboxylase beta)
- PLA2G10 (phospholipase A2 group X)
- IKBKE (inhibitor of nuclear factor kappa B kinase subunit epsilon)

Further genes annotated to more specific terms (9):
- PLIN2 (perilipin 2)
- PLIN4 (perilipin 4)
- PLIN3 (perilipin 3)
- CD36 (CD36 molecule)
- LPL (lipoprotein lipase)
- A0A8V1A4S8
- PLIN5 (perilipin 5)
- SCARB1 (scavenger receptor class B member 1)
- SREBF2 (sterol regulatory element binding transcription factor 2)

Identifier: GO:0010884
Parent terms: is a regulation of lipid storage; is a positive regulation of cellular process; is a positive regulation of lipid localization
Regulates: positively regulates lipid storage
Child terms with annotated genes: positive regulation of cholesterol storage (5); positive regulation of triglyceride storage (5)
